Transcription factor: CEBPA (CCAAT enhancer binding protein alpha) (part 4 of 8)
Species: Homo sapiens
Database: UniBind robust binding sites
Method: ChIP-seq peaks with a well-placed motif match, within 1000 bases of a transcription start site; from most of the collection's experiments

Genes with a site, most supported first, continued:
RNU6-1283P, TFB2M, AKR1C4, LINC02649, ENSG00000289897, RNU6ATAC39P, MCM10, PHYH, MINDY3, ARL5B, MALRD1-AS1, AL158211.2, AL158211.4, KIAA1217, ANKRD26, LINC02644, NRP1, HSD17B7P2, ZNF32, OR6D1P, ADO, ENSG00000270754, AL513321.2, MYPN, KIFBP,
TYSND1, EIF4EBP2, DNAJB12, USP54, ENSG00000213525, DUSP13B, AL731568.1, DYDC2, PRXL2A, AL603756.1, LOC105378415, MIR107, ANKRD1, FAF2P1, FGFBP3-AS1, RN7SL644P, AL139124.1, CC2D2B, RNA5SP324, PIK3AP1, DNMBP-AS1, CWF19L1, NDUFB8, ADD3, MIR4680,
ACSL5, RNU6-1121P, AC022395.1, SFXN4, HMX3, HMX2, ENSG00000227586, ENSG00000226900, PRAP1, MIR3944, BET1L, RIC8A, GATD1, GATD1-DT, ENSG00000230980, LSP1, ZNF195, OR51A6P, HPX, LOC644169, TRIM66, ZNF143, ZNF143-AS1, SWAP70, AMPD3,
PDE3B, LINC02682, SAA1, RNA5SP334, SLC1A2, AL135934.1, AC068205.2, RNU5E-10P, ENSG00000255338, CLP1, MS4A7, PTGDR2, MTA2, RNU2-2, RNU6-45P, SLC22A11, SYVN1, ENSG00000290057, RAD9A, CDK2AP2, ENSG00000289343, ENSG00000227834, MRGPRF, PPFIA1, LOC401703,
LIPT2, LIPT2-AS1, EMSY, EMSY-DT, AP003119.1, INTS4, ENSG00000245552, YAP1-DT, ENSG00000281655, AP002433.1, DDX10, ENSG00000254450, FDXACB1, IL18, APOA5, APOC3, RPS25, TRAPPC4, ENSG00000283704, ENSG00000289553, LOC101929227, B4GALNT3, FOXM1, RHNO1, CCND2-AS1,
ENSG00000290063, DYRK4, ENSG00000272921, NDUFA9, NCAPD2, MRPL51, C1R, RNU6-485P, A2M, LOC374443, EMP1, ENSG00000290040, STRAP, PDE3A, SPX, AC008250.2, ENSG00000288971, REP15, AC009511.2, AMN1, AMN1-AS1, CPNE8, AC012038.1, KANSL2, COX14,
AC074032.1, SLC61A1, HOXC13-AS, HOXC8, SCAT2, CBX5, HNRNPA1, ENSG00000289154, OR6C4, AC009779.5, ORMDL2, SARNP, SUOX, RBMS2, DCTN2, MIRLET7IHG, AC048341.2, MSRB3, MDM2, LYZ, CSRP2, AC124784.1, PLXNC1-AS1, NTN4, AMDHD1,
CHST11, ISCU, HVCN1, BRAP, ACAD10, OAS1, PLBD2, AC079384.2, SPRING1, RNFT2, FBXW8, RPS20P31, RNU4-2, PLA2G1B, AC069234.3, MIR4700, LOC124903037, TIALD, HCAR1, ENSG00000256044, CCDC62, MTRFR, MIR8072, DDX55, ADGRD1,
EP400P1, ENSG00000233851, ENSG00000275689, SACS, LOC105370295, CPAP, AL160035.1, LINC00365, STARD13-AS, AL139081.1, RLIMP1, MRPS31, ENSG00000226519, SNORA31B, SLC25A30, ENSG00000251015, ENSG00000229303, SETDB2, UTP14C, RN7SL761P, DACH1, LOC780529, SLITRK5, MIR4500HG, ENSG00000289878,
TPP2, SLC10A2, RNA5SP39, F7, CUL4A, TRAV36DV7, C14orf93, ENSG00000258657, RNU6-7, SPTSSA, AL133163.2, FBXO33, DMAC2L, ABHD12B, SOCS4, WDHD1, LRRC9, AL133299.1, HSPA2-AS1, SRSF5, COX16, MAP3K9-DT, PCNX1, AC004825.2, SIPA1L1,
ACOT6, PTGR2, TMED8, SAMD15, CEP128, FBLN5, TRIP11, ATXN3, CPSF2, CHGA, ATG2B, GSKIP, LOC124903387, HSP90AA1, ENSG00000259515, ATP5MJ, AC127502.2, ARHGAP11A, DPH6-DT, ENSG00000259380, DISP2, HAUS2, LRRC57, ENSG00000285942, GALK2,
COPS2, ENSG00000259467, AC022306.2, AC090971.1, BCL2L10, CCPG1, PIERCE2, CGNL1, ENSG00000259353, ENSG00000259738, SNX1, CIAO2A, TRIP4, ZNF609, SPG21, SLC51B, CLPX, SNORD16, SNORD18A, MAP2K5, PIAS1, RPLP1, AC026583.1, LINC02204, ENSG00000243568,
PKM, AC012435.3, PPCDC, SIN3A, SNX33, AC090181.2, ARNT2-AS3, C15orf40, ENSG00000288850, NGRN, ENSG00000275674, ENSG00000259661, ENSG00000272888, LETR1, ENSG00000285700, AC012409.1, ENSG00000259275, FAM169BP, LOC105371022, DDX11L10, ENSG00000226942, HBZ, WDR90, ENSG00000228201, Z97653.1,
NTHL1, TSC2, CEMP1, ENSG00000260565, HCFC1R1, THOC6, ZNF213, ZNF213-AS1, VASN, ENSG00000280153, AC026401.1, ENSG00000279620, SYT17, CCP110, ACSM3, AC005632.5, ENSG00000290675, SULT1A2, ATXN2L, AC145285.3, SH2B1, AC133550.3, ENSG00000252461, ZNF747, ZNF747-DT,
ENSG00000261459, ENSG00000288983, FBXL19, FBXL19-AS1, LOC100421259, SOD1P2, LOC107984901, LOC124903784, MT1E, NUP93, DRC7, RNU6-1155P, CES4A, AC020978.6, MIR6773, ENSG00000279693, ZNF19, CHST4, AC009097.3, RNU6-237P, AC099508.2, ENSG00000261717, GCSH, ENSG00000260643, ENSG00000284512,
PKD1L2, ENSG00000279841, ENSG00000197943, HSBP1, ENSG00000288849, GINS2, AC126696.1, LOC128462377, RNU6-430P, DBNDD1, INPP5K, PITPNA-AS1, PRPF8, AC130343.2, SMG6, METTL16, ZZEF1, CYB5D2, CLEC10A, DLG4, WRAP53, TP53, AC129492.2, VAMP2, ENSG00000263620,
ENSG00000271029, MYH10, COX10, COX10-DT, COPS3, AC015726.1, ENSG00000233098, ENSG00000265099, NOS2, AC010761.5, PHF12, AC104564.5, SSH2, TMIGD1, ENSG00000290928, ATAD5, ENSG00000263369, ENSG00000290975, ZNF207, MIR632, H2BN1, ENSG00000225582, SLFN11, ENSG00000276755, TADA2A,
MRPL45, PGAP3, CASC3, KRT17, AC099811.4, ATXN7L3, AC015936.2, HEXIM2-AS2, ENSG00000233483, ENSG00000267278, ENSG00000261575, PNPO, ENSG00000234494, LOC124904116, SRP14P3, AC015909.4, AC021491.4, ENSG00000290053, SPAG9, AC007114.2, RNF43, TACO1, SNORD104, SNHG25, AC005544.1,
WIPI1, PRKAR1A, ENSG00000227036, MIR3678, SPHK1, AC015802.7, ST6GALNAC1, MXRA7, RNY4P36, SCAT1, CYTH1, TBC1D16, BAIAP2-DT, CEP131, USP14, DLGAP1-AS6, DLGAP1, L3MBTL4, LOC124904242, NDUFV2, ENSG00000288939, RALBP1, PPP4R1, ENSG00000263627, ENSG00000280302,
ENSG00000289550, ROCK1, ABHD3, AC011731.1, AQP4-AS1, ENSG00000225253, ENSG00000279366, ENSG00000266997, LINC01909, CCND3P2, MBP, AC125437.1, CTDP1, CTDP1-DT, AC068473.5, AC010641.2, ENSG00000279488, SLC39A3, ENSG00000267001, MFSD12, AC005786.2, MPND, KDM4B, TINCR, SLC25A23,
MAP2K7, AC010336.1, SLC44A2, YIPF2, TIMM29, PLPPR2, EPOR, ZNF833P, ZNF791, ZNF490, TRIR, GET3, RTBDN, BRME1, CC2D1A, AC005785.1, CIB3, AC008764.7, TMEM38A, SMIM7, ENSG00000268790, AC020908.2, AC010463.3, MRPL34, CCDC124,
ENSG00000269837, ENSG00000268455, ERVE-5, C19orf12, ENSG00000289030, PDCD5, SCGB2B2, ZNF302, ENSG00000279329, FXYD5, HAMP, SBSN, U2AF1L4, ENSG00000188223, PSENEN, ENSG00000267120, HSPB6, THAP8, ZNF565, AC092295.1, ZNF260, ENSG00000267375, FBXO17, ZFP36, CYP2B7P,
LOC105372401, DEDD2, ZNF526, PRR19, ZNF224, ZNF225, ZNF234, ENSG00000289428, RELB, PPP1R13L, POLR1G, QPCTL, ENSG00000267395, NANOS2, BBC3, SULT2A1, CARD8, CARD8-AS1, ZNF350, LENG1, AC245036.5, PEG3, ZNF419, ENSG00000268107, ZNF773,
ENSG00000268230, NOL10, RN7SL832P, MIR3681HG, AC008164.1, MATN3, LAPTM4A, RNU6-370P, ITSN2, ENSG00000217643, TCF23, ZNF512, ENSG00000259080, AC105398.1, ENSG00000235848, ENSG00000280276, RPL7P12, LINC01914, CRIPT, MSH6, FBXO11, ENSG00000201010, PPP1R21, RPL27P5, LGALSL,
ENSG00000223935, RPL11P1, ENSG00000284932, ANXA4, SNRNP27, AC016700.3, ALMS1P1, DUSP11, ENSG00000287250, DCTN1, LINC01293, TACR1-AS1, ENSG00000213400, RNU1-38P, CYTOR, COX5B, ATP5F1BP1, INPP4A, TSGA10, IL1R1-AS1, ENSG00000230353, ENSG00000227842, NIFKP9, RPL21P34, ENSG00000237939,
ENSG00000231079, AC005042.2, LY75, LY75-CD302, RBMS1, ABCB11, AC007556.1, TLK1, DCAF17, METTL8, ENSG00000232788, CHRNA1, CHN1, DNAJC10, ENSG00000231646, ZSWIM2, INPP1, NAB1, ENSG00000233766, ANKRD44, MOB4, PLCL1, SATB2, ENSG00000290906, NIF3L1,
PPIL3, SNORD70B, ENSG00000238285, PARD3B, FASTKD2, MDH1B, ENSG00000288732, ENSG00000237525, AAMP, TRIP12, SP100, AC009407.1, ATG16L1, ACKR3, PER2, ENSG00000283635, LINC02991, SRXN1, AL110114.1, MAVS, AL139350.1, SHLD1, TRMT6, MCM8, ENSG00000286235,
AL118505.1, SNAP25, AL050320.1, SEC23B, RN7SL690P, RALGAPA2, FOXA2, ENTPD6, NOL4L-AS1, CHMP4B, ZNF341-AS1, CDC42P1, PIGU, LOC124904972, RNU4-40P, RAB5IF, LOC100287792, SNORA71E, AL023803.2, ENSG00000232493, NEFHP2, ENSG00000215467, GTSF1L, FITM2, ADA,
ENSG00000283440, KCNS1, SYS1, ZNF334, OCSTAMP, BCAS4, PHACTR3, SLC2A4RG, NCAM2, MIS18A-AS1, IFNAR2, ENSG00000159216, RNU6-992P, CLDN14, HLCS-AS1, ENSG00000289546, PFKL, LINC00316, LINC01634, COMT, LOC124905170, SLC2A11, AP000350.5, AP000355.1, BCRP3,
ENSG00000284233, PITPNB, TTC28-AS1, ENSG00000277460, C22orf31, SNORD125, ENSG00000280968, ASCC2, LOC105372988, ENSG00000279699, SEC14L4, DEPDC5, ENSG00000285404, AL008719.1, NCF4, MPST, TST, AL031587.3, CACNA1I, ENSG00000261202, SMDT1, ENSG00000227370, ENSG00000236867, ADM2, CRBN,
CIDEC, GHRL, LINC01980, LINC01985, GLB1, TMPPE, RNA5SP128, LRRFIP2, ENSG00000290046, KIAA1143, KIF15, ENSG00000288718, DHX30, PFKFB4, PRKAR2A, PRKAR2A-AS1, ENSG00000283189, ENSG00000243696, MUSTN1, LRTM1, CCDC66, SLMAP, AC114401.1, FRMD4B, EIF4E3,
MTCO3P47, EBLN2, MIR3923, CADM2, CEP97, AC079382.2, BBX, LOC124906382, MYLK, LOC124900558, CFAP92, TRH, AC130888.1, ENSG00000242390, LOC105374171, PLCH1, RPL7AP24, ENSG00000240875, GFM1, PPM1L, ENSG00000260572, LRRC77P, LINC02068, LINC02015, PIK3CA,
PIK3CA-DT, KCNMB3, ZNF639, MTHFD2P7, USP13, B3GNT5, TVP23CP3, KLHL6-AS1, IGF2BP2-AS1, FETUB, HRG, KNG1, LINC02037, PPP1R2, AC069213.1, RPL31P64, MIR570, ENSG00000290054, SENP5, ENSG00000289446, ENSG00000233487, NELFA, HTT, FAM86KP, AC007370.1,
BOD1L1, MIR5091, ENSG00000250634, GBA3, DHX15, ENSG00000250038, RNU6-1195P, OCIAD1, UGT2B4, ALB, USO1, MRPL1, BMP2K-DT, ENSG00000266270, HERC5, METAP1, CYP2U1-AS1, SEC24B-AS1, TIFA, SNHG8, SNORA24, ENSG00000249002, PABPC4L, AC109927.2, RNU6-506P,
ENSG00000201533, TBC1D9, ENSG00000273472, NR3C2, FGB, FGA, AC093817.2, ENSG00000290017, SAP30-DT, CLDN24, LINC02514, ENSG00000250523, AC091849.2, CMBL, ENSG00000280017, LOC646012, SPEF2, AC010425.1, ENSG00000285831, TRIM23, TRAPPC13, SHLD3, ENSG00000229666, MRPS27, ENSG00000285000,
JMY, TENT2, ENSG00000251675, VCAN-AS1, POLR3G, MBLAC2, ENSG00000287447, GLRX, AC020900.1, LNPEP, RIOK2, AC008883.3, ENSG00000248867, DCP2, TRIM36, ATG12, AP3S1, SEMA6A-AS2, ENSG00000250678, SRFBP1, LOX, SNX24, SNORA74A, MATR3, NDUFA2,
ENSG00000288892, ENSG00000230789, YIPF5, KCTD16, RBM27, RBM27-POU4F3, ABLIM3, RBM22, SOX30, LOC124900203, DOCK2, LOC105377724, RNA5SP200, STC2, ENSG00000253968, FGFR4, ZFP2, ENSG00000274716, AL357054.3, ENSG00000287293, FOXF2, MIR6720, PSMG4, ENSG00000145979, ENSG00000289257,
AL353152.2, LOC105374971, ENSG00000282804, H4C1, H3C3, ENSG00000289447, LOC101928743, ENSG00000290055, H2BC17, H2AC17, ENSG00000270896, ENSG00000224312, TRIM39-RPP21, DHX16, RNF5, RNY4P10, ENSG00000204188, TCP11, ENSG00000218809, C6orf132, GNMT, YIPF3, POLR1C, ENPP4, RPL36P10,
RCAN2, RCAN2-DT, ENSG00000270761, SDHAF4, RIMS1, RPS6P8, PNISR, ENSG00000228506, ENSG00000289020, RNU6-1299P, ENSG00000280135, ENSG00000279498, SESN1, CEP57L1, Z99289.2, ENSG00000219703, ENSG00000220139, MAN1A1, AL078600.1, LOC100421775, ENSG00000280155, SNORD100, ENSG00000218772, AL023693.1, TNFAIP3,
ENSG00000237499, SMIM28, CCDC28A, CCDC28A-AS1, ENSG00000288714, ENSG00000229036, ENSG00000288836, ZC3H12D, RNU7-3P, LRP11, AL133260.2, DCPH1, RNU6-813P, ENSG00000288910, EZR, EZR-AS1, MIR3939, ENSG00000289838, LINC00242, TBP, DNAAF5, PRKAR1B, CYP2W1, ENSG00000230914, ENSG00000283991,
LOC105375168, HDAC9, ABCB5, AK3P3, HOXA-AS3, LOC128966558, MTURN, SLC25A5P5, RP9P, AC006960.2, AC007349.3, ENSG00000289403, ENSG00000241057, ENSG00000290107, ENSG00000291208, AC004870.2, DDC, ENSG00000286456, LOC124901656, ASL, CRCP, LINC00174, LINC03011, ENSG00000290729, ENSG00000232756,
PPP1R9A, ENSG00000231170, CCZ1P1, KPNA7, MYH16, ZNF789, ZNF394, CYP3A43, ZKSCAN1, MCM7, AP4M1, ENSG00000272752, MOSPD3, EFCAB10-AS1, NAMPT-AS1, DOCK4, ZNF277, ENSG00000278482, CPED1, FEZF1, FEZF1-AS1, TNPO3, TPI1P2, AHCYL2, LOC105375501,
ENSG00000290319, TMEM209, AC083862.3, WDR91, CREB3L2-AS1, RNU6-1272P, PRKAG2, PRKAG2-AS2, PRAG1, CTSB, FAM86B1, MIR3926-1, MIR3926-2, AC068880.3, TNFRSF10A, TNFRSF10A-DT, ADRA1A, PTK2B, EPHX2, SCARA5, AC025871.2, MIR4288, AC084262.1, RPL26P25, AC104393.1,
AP3M2, CHRNA6, POMK, ENSG00000253840, ENSG00000253711, ENSG00000253894, UBE2W, ENSG00000258677, ENSG00000286113, PEX2, ENSG00000288756, AC062004.1, MRPS28, RPS5P5, ENSG00000253237, PMP2, RALYL, E2F5, ENSG00000253118, PDP1, RAD54B, RPL19P14, COX6C, AC105328.1, AP001330.4,
ENSG00000248050, UTP23, ENPP2, DERL1, ENSG00000253438, MIR1205, TMEM71, SLA, TRAPPC9, PTK2, AC011676.4, AC234917.1, SPATC1, ZNF250, RPS3AP54, RN7SL123P, KDM4C, RPS6, AL357874.2, ENSG00000279706, TJP2, TRPM3, PCA3, ENSG00000213711, SLC71A2,
TRMO, AL499604.1, NANS, SEC61B, ALG2, ENSG00000242111, FKTN, FKTN-AS1, RPL36AP35, C9orf152, ECPAS, SHOC1, KIAA1958, ORM1, ASTN2, PSMD5, C5, MIR4478, NDUFA8, MORN5, ENSG00000261094, ENSG00000286718, DENND1A, ENSG00000236643, ARPC5L,
AL360268.1, SH3GLB2, ENSG00000179082, LOC105376292, ASB6, FNBP1, GPR107, ENSG00000289226, MIR6856, ENSG00000288841, NTNG2, AK8, SPACA9, SARDH, FCN1, LOC107987142, MIR4673, RABL6, MAN1B1, MAN1B1-DT, ENSG00000231619, MID1, RAB9A, CYBB, GPR34,
MAOB, RGN, ENSG00000235636, ELK1, MAGED1, ENSG00000235416, GNL3L, MSN, GCNA, NHSL2, RTL3, DIAPH2, NOX1, AL035427.1, SERPINA7, SEPTIN6, ENSG00000279601, XPNPEP2, SLC9A6, ATP11C, HMGB3, ENSG00000063587, ARHGAP4, ZFY, AC011297.1,
ENSG00000291215, FAM41C, ENSG00000272455, GNB1-DT, THAP3, CAMTA1, RNU1-7P, LZIC, NMNAT1, AL357140.2, PGAM1P11, TARDBP, MTHFR, AADACL4, RSC1A1, AL451042.1, ENSG00000290851, BX284668.6, ENSG00000290122, ALDH4A1, RN7SL304P, ENSG00000285959, KDM1A, LOC107984928, AL050344.1,
ZNF593, C1orf232, ENSG00000290006, ENSG00000289554, GPN2, DNAJC8, PHACTR4, ENSG00000231468, TRNAU1AP, RN7SL371P, AL354919.1, PHC2, PSMB2, MYCBP, HEYL, ENSG00000204060, ZMYND12, PPCS, P3H1, C1orf50, ENSG00000283580, RNU6-880P, ARTN, SLC6A9, LOC107984948,
RNU5F-1, RNU5D-1, BEST4, LINC01562, ENSG00000224680, EEF1GP7, NDC1, IFT25, AC096536.3, PCSK9, C8A, ENSG00000283445, AK4, RPE65, ENSG00000267561, GBP1, AC104836.1, ENSG00000223896, ENSG00000224093, PTBP2, DBT, CDC14A, AC099670.3, CYMP-AS1, ST7L,
ENSG00000226419, ENSG00000225650, RN7SL432P, ATP1A1, WARS2, WARS2-AS1, RNU6-465P, FCGR1CP, RNVU1-26, RNVU1-14, AC245014.3, ENSG00000287978, AC241644.1, H2BC20P, ENSG00000290792, RN7SL600P, PRUNE1, RFX5, RFX5-AS1, S100A10, MIR4258, DPM3, THBS3-AS1, PKLR, ENSG00000223503,
PEA15, NOS1AP, HSD17B7, AL358115.1, RPS17P6, DCAF6, CCDC181, SLC19A2, Z99572.1, FMO1, PIGC, MRPS14, RASAL2, RASAL2-AS1, ANGPTL1, ABL2, TOR1AIP2, IER5, ENSG00000289589, AL078645.1, RNF2, ZNF281, PHLDA3, CSRP1-AS1, NAV1,
IPO9, TMEM183A, BTG2-DT, ATP2B4, AL512306.3, SLC26A9, AL590138.1, UTP25, SLC30A1, NTRAS, SPATA45, CENPF, ENSG00000223869, EPRS1, LINC02257, MIA3, LOC105372984, PSEN2, CDC42BPA, ENSG00000224566, IBA57, ENSG00000279306, NUP133, ENSG00000223635, EGLN1,
ENSG00000235371, WDR64, EXO1, ENSG00000288723, ENSG00000272865, KIF26B, SMYD3, AHCTF1, OR2W5, AL355597.1, PITRM1, AKR1C3, TASOR2, FBH1, ANKRD16, ENSG00000226209, ENSG00000234813, ENSG00000236960, RN7SKP241, HSPA8P3, AL355501.1, EEF1A1P39, AL359546.1, ZEB1-AS1, RNU7-22P,
ITGB1-DT, CREM, RNU7-77P, ZNF37A, ENSG00000283930, AL137026.1, SNORA74C-1, RPL23AP61, ENSG00000232115, AC067751.1, MRPL35P2, LOC105378333, AL133551.1, ENSG00000213025, TACR2, ENSG00000230526, PLAU, AC063962.1, ZCCHC24, DYDC1, AL138767.3, ATAD1, CFL1P1, ENSG00000237205, LIPK,
STAMBPL1, ENSG00000233292, RPP30, PCGF5, FGFBP3, KIF11, ENSG00000232805, RPL21P90, RRP12, AL355490.2, BTRC, ENSG00000224302, PPRC1, LOC124902567, RPS15AP29, SH3PXD2A, RPL21P91, ENSG00000233547, NHLRC2, DCLRE1A, PNLIPRP2, SHTN1, AC023283.1, RPL17P36, BAG3,
ENSG00000232823, INPP5F, FAM53B, PPP2R2D, INPP5A, AC136475.5, KRTAP5-3, ENSG00000290075, ENSG00000224555, OR52Z1, ENSG00000285338, PPFIBP2, ENSG00000255463, ZBED5, ZBED5-AS1, AC013762.1, BTBD10, AC021269.3, PIK3C2A, SLC25A51P4, SAA4, SAA2, RNA5SP333, SAA2-SAA4, NAV2-AS3,
CCDC179, LGR4, AL049629.1, IFTAP, RAG2, AC087276.2, HSD17B12, AC134775.1, ENSG00000244313, RN7SL652P, MTCH2, SELENOH, ENSG00000254732, PFPLP, PATL1-DT, TMEM132A, SAXO4, LOC105369329, RPLP0P2, AP001458.1, LGALS12, ENSG00000270269, STIP1, ENSG00000288852, GPR137,
SLC22A12, ARL2, ARL2-SNX15, SAC3D1, FRMD8, ENSG00000289883, RNASEH2C, OVOL1, AP001107.5, NPAS4, RBM4B, LRFN4, PC, MIR3163, SYT12, AIP, TBX10, MRGPRF-AS1, FAM86C1P, ENSG00000291186, DEFB130C, FOLR2, LINC01537, ARAP1, FAM168A,
PAAF1, AP001972.4, CAPN5, THRSP, NDUFC2-KCTD14, ENSG00000279836, C11orf97, FAM76B, CASP5, RDX, ENSG00000258529, AP000907.2, RNU6-893P, PTS, TTC36, IFT46, CXCR5, C2CD2L, CBL, SC5D, SORL1-AS1, AP001977.1, MIR100HG, ZNF202, ENSG00000290080,
HEPN1, RNU6-874P, KDM5A, ERC1, AC004803.1, WNT5B, ENSG00000250770, RN7SL391P, COPS7A, AC125494.3, ENSG00000288814, LAG3, SLC2A3, LINC02367, ENSG00000214826, ENSG00000256582, TAS2R13, MANSC1, SUPT16HP1, RN7SL67P, LDHB, ENSG00000285854, C2CD5, ENSG00000256774, DNAI7,
ETFRF1, FAM133GP, SSPN-AS1, ENSG00000255968, ENSG00000290042, PKP2, AC046130.2, AC025031.4, ENSG00000257488, AC024257.1, RACGAP1, DAZAP2, ENSG00000241146, AC068888.2, ENSG00000258074, HOXC9, LINC02381, AC078778.1, AC025162.2, RAB5B, AC034102.8, ERBB3, ESYT1, AC034102.6, AC073896.4,
NACA, CYP27B1, METTL1, EEF1AKMT3, ENSG00000257921, AC025165.4, ENSG00000257953, LINC03235, ATP23, MIRLET7I, LINC01465, AC026124.1, LLPH, LLPH-DT, GRIP1, LINC02421, SAXO6, AC022511.1, ENSG00000279551, RAB21, TPH2, GLIPR1L1, AC121761.2, RNU6-1271P, ZDHHC17,
ACSS3, LINC02392, DCN, CRADD, AC008149.1, TMPO, TMPO-AS1, MIR1827, ACTR6, RNU6-1183P, ENSG00000258153, IGF1, RIC8B, ENSG00000257545, MTERF2, FOXN4, ANKRD13A, ENSG00000280426, RN7SL769P, GPN3, FAM216A, MAPKAPK5, MAPKAPK5-AS1, ENSG00000292259, AC073575.1,
SDS, TAOK3, RNU4-1, SIRT4, DYNLL1, NRAV, HNF1A-AS1, HPD, ENSG00000289831, AC145423.2, SLC15A4, ENSG00000279146, SFSWAP, AC137590.2, PPIAP27, TNFRSF19, LINC00426, USPL1, HMGB1, ENSG00000237879, ENSG00000226968, SUPT20H, KBTBD7, TNFSF11, ENSG00000230731,
ESD, AL157369.1, MIR3613, ATP5PBP1, MRPS31P5, RNA5SP31, ENSG00000261553, RPL7P44, RNU6-67P, GPC6, AL354811.1, MBNL2, RAP2A, AL442067.3, ENSG00000271625, IPO5, TM9SF2, ENSG00000203441, AL137139.2, NALCN-AS1, ENSG00000227248, ENSG00000289904, ENSG00000287515, AL355075.3, ANG,
RPGRIP1, TOX4, TRAJ24, TRAJ23, MRPL52, SLC22A17, RNA5SP383, DHRS1, NOP9, STXBP6, RPL12P5, HEATR5A-DT, NPAS3, AL133163.3, RNU7-93P, LOC100422334, MIA2-AS1, FSCB, LOC105370473, AL139099.1, POLE2, KLHDC1, VCPKMT, SAV1, ENSG00000289866,
AL133485.3, ENSG00000258711, TIMM9, KIAA0586, ENSG00000258685, PRKCH-AS2, HIF1A-AS3, LOC124900352, LOC124903437, SYNE2, ENSG00000289290, MIR625, CCDC196, ENSG00000289208, ZFP36L1, ZFYVE1, RIOX1, AC005225.1, ENSG00000258653, ENSG00000222604, AL049780.2, TMED10, AL691403.2, AF099810.1, FLRT2-AS1,
FLRT2, RNU6-835P, ZC3H14, AL357093.1, AL139193.1, UBR7, SERPINA6, AL158800.1, LINC01550, SLC25A47, ENSG00000275161, RTL1, MIR654, MIR300, MIR376B, MIR376A2, MIR376A1, MOK, CINP, TECPR2, LINC02323, IGHVIII-67-4, SNORD107, LINC02249, DPH6,
CDIN1, ENSG00000137843, MIR626, AC073657.1, MAPKBP1, TGM7, AC009852.1, RN7SL487P, ENSG00000179362, BLOC1S6, ENSG00000260170, AC066612.2, MIR7973-1, MIR7973-2, AC020891.1, ARPP19, ATOSA, PIGB, APH1B, USP3-AS1, MIR422A, CSNK1G1, RAB11A, DIS3L, DIS3L-AS1,
SKOR1, ENSG00000259265, TMEM202, STOML1, PML, PPIAP46, ENSG00000260103, EDC3, CYP1A1, MIR4513, UBE2Q2, RCN2, TSPAN3, MESD, HOMER2, AC115102.1, RNU7-195P, UNC45A, ENSG00000288872, ENSG00000258754, ENSG00000280304, IGF1R, ENSG00000259424, MCRIP2, LMF1,
PTX4, ABCA3, ABCA17P, MIR6768, SRRM2, SRRM2-AS1, PRSS33, PRSS41, FLYWCH1, LOC100128770, ENSG00000279330, SLX4, DNAJA3, CDIP1, ENSG00000260350, LITAFD, PRM3, LOC124900380, MRTFB, PDXDC1, MPV17L, ENSG00000261130, ABCC6P1, AC136618.1, VPS35L,
AC004381.1, UQCRC2, AC092119.2, POLR3E, ENSG00000260247, SLC5A11, LOC124900376, RABEP2, SPNS1, ENSG00000261067, ENSG00000291188, ENSG00000247735, PRR14, MIR762HG, MIR4519, BCL7C, AC135048.2, ZNF668, KRABD5, ENSG00000261725, ENSG00000259821, NOD2, AC009166.1, ENSG00000279427, TOX3,
ENSG00000228695, CES1P1, AC012181.1, RSPRY1, PSME3IP1, RNU6-20P, RN7SL645P, AC009137.1, SNTB2, PDF, AC012321.1, PDXDC2P-NPIPB14P, ZNF23, ENSG00000247324, ENSG00000289937, LINC01572, ENSG00000270945, RFWD3, CTRB1, ADAT1, CMC2, CENPN, ENSG00000286221, MIR5093, IRF8,
LINC00917, ENSG00000289336, ZNF778-DT, ANKRD11-AS3, ENSG00000198211, MC1R, CENPBD1P, AFG3L1P, VPS53, SRR, ENSG00000212163, ENSG00000275084, ENSG00000263312, RNA5SP434, GGT6, GABARAP, ENSG00000279641, SLC2A4, AC003688.2, EIF5A, FXR2, NDEL1, AC027045.2, ZNF18, ENSG00000289910,
ENSG00000230647, ENSG00000279567, AC002553.1, AC093484.4, SMCR5, YWHAEP2, TVP23B, SLC5A10, ENSG00000262074, EPN2-AS1, FOXN1, AC010761.3, NUFIP2, LOC124900394, AC005562.1, ENSG00000248121, ENSG00000290395, AC130324.1, ENSG00000290858, UTP6, ENSG00000265293, ENSG00000264174, AC004223.2, SLFN12, RDM1,
CCL4, CCL4L2, AC006441.1, ENSG00000214546, GRB7, ORMDL3, RNA5SP441, KRT10-AS1, KRTAP29-1, TBC1D3P7, LINC00974, GAST, KLHL10, ATP6V0A1, HSD17B1, PSMC3IP, AC067852.5, TUBG1, RETREG3, RNU6-287P, RND2, ENSG00000285057, ENSG00000267595, ARL4D, ATXN7L3-AS1,
ITGA2B, ENSG00000262879, ENSG00000228782, ENSG00000291120, AC018521.6, ENSG00000241788, TAC4, RNU6-1313P, ANKRD40CL, AC005920.4, NOG, DGKE, RNU6-1158P, CCDC182, SRSF1, ENSG00000266086, ENSG00000279069, AC005962.1, ENSG00000266561, RNVU1-34, RAD51C, LOC100996660, AC025048.7, ENSG00000271919, APOH,
C17orf58, AC005332.4, ENSG00000290793, AC007780.1, KCNJ16, ENSG00000228639, SNHG20, LINC01987, LGALS3BP, LINC01979, EIF4A3, ENSG00000279259, RPL31P7, RPL12P37, AC127496.2, NPLOC4, AC139530.3, ENSG00000262831, ENSG00000278876, RAC3, ENSG00000266445, FOXK2, ROCK1P1, AP001178.3, MYL12A,
AP005329.3, ARHGAP28, LOC124900409, AP005432.2, VAPA, RPL21P128, RPS4XP18, CABLES1, KCTD1, RPS27P28, RMP24, ENSG00000278986, ENSG00000286583, MBD1, RPLP0P11, TCF4, ENSG00000231544, PIGN, SERPINB4, AC090358.1, ENSG00000264444, ENSG00000279221, RTTN, LOC105372180, BSG,
TMEM259, RNU6-2, CNN2, CIRBP-AS1, ENSG00000267317, TLE2, AC005954.2, MIR4746, ENSG00000267408, AC005594.1, FEM1A, AC005523.1, ENSG00000267484, SH2D3A, CAMSAP3, CCL25, MARCHF2, COL5A3, PPAN, PPAN-P2RY11, KRI1, ENSG00000279807, ENSG00000278897, ZNF442, ZNF709,
ENSG00000269755, C19orf67, PDE4C, IQCN, RN7SL513P, MIR3189, ATP13A1, AC008991.1, AC008805.2, CEP89, FAAP24, KCTD15, RN7SL154P, ENSG00000271049, PRODH2, ZNF146, ZNF829, ZNF568, ZNF875, ZFP30, SUPT5H, FBL, ENSG00000268975, AC008537.2, AXL,
CCDC97, EXOSC5, BCKDHA, CIC, LYPD3, PVR, CLPTM1, ENSG00000267348, ERCC1, FBXO46, ENSG00000269151, PPP5D1P, PTGIR, PLA2G4C, MAMSTR, RPS11, BCL2L12, IRF3, VRK3, ENSG00000268518, NKG7, ZNF611, HMGN1P32, ZNF865, ZNF581,
ZNF582, ZNF582-DT, ENSG00000268379, LOC124904784, ZNF497, ENSG00000252211, ENSG00000269054, SLC27A5, AC012313.9, AC113607.1, ENSG00000236790, ENSG00000236008, LOC124900536, RNU7-176P, ROCK2, GACAT3, APOB, AC012506.2, ENSG00000234946, RAB10, ENSG00000231655, SELENOI, ADGRF3, TMEM214, ENSG00000277035,
ALK, SLC30A6, SLC30A6-DT, TTC27, ENSG00000225402, COX7A2L, ENSG00000215263, CALM2, ENSG00000273269, LOC100506235, RNU4-49P, STON1-GTF2A1L, LOC105369165, ENSG00000233723, LINC01805, AC007880.1, ETAA1, AAK1, C2orf42, LOC124900538, ENSG00000279201, DCTN1-AS1, ENSG00000233155, MRPL53, LOC102724497,
PARTICL, SFTPB, POLR1A, PTCD3, FABP1, ENSG00000283270, FAHD2A, STARD7, AC021188.1, NEURL3, ENSG00000271569, ACTR1B, LOC124900516, LIPT1, ENSG00000273155, CREG2, LOC105373514, ENSG00000234177, ROSSALIND, FHL2, RPL27AP4, LIMS1-AS1, MIR4435-2HG, MIR4771-2, RABL2A,
RPL23AP7, LINC01191, AC110769.1, EPB41L5, RNU6-259P, MAP3K2, PROC, RNU4-48P, RPS26P19, ENSG00000234398, PLEKHB2, UBXN4, CXCR4, ENSG00000289974, ENSG00000231758, AC079584.2, ACVR2A, ORC4, MBD5, EPC2, MTND5P30, MTND4P28, ACVR1, RNA5SP111, ENSG00000236107,
RN7SKP152, RNU7-148P, ALDH7A1P2, ENSG00000227180, IFT70B, ITGA4, DUSP19, AC093639.2, ZC3H15, FAM171B, AC067945.4, ENSG00000213946, ANKRD44-IT1, ENSG00000231699, NDUFB3, HYCC2, CARF, WDR12, LOC729532, SNORD51, SNORA41, snoZ196, CPO, LINC00607, ENSG00000279348,
CATIP-AS2, CATIP-AS1, ENSG00000288819, ANKZF1, ATG9A, PAX3, CCDC140, CUL3, SCYGR6, FBXO36, CAB39, NUCLEOLIN, UGT1A12P, AGAP1, AGAP1-IT1, ENSG00000202099, OR6B3, ENSG00000219159, NRSN2-AS1, ZNF343, PTPRA, MRPS26, FERMT1, SNAP25-AS1, AL121782.1,
DSTN, DZANK1, EEF1A1P34, AL121759.2, LOC284798, DEFB122, ENSG00000286311, COMMD7, ENSG00000285382, ENSG00000236456, RPF2P1, AL035420.1, ENSG00000235044, LOC100131496, SNAI1, PELATON, ADNP, ADNP-AS1, RTF2, RNU6-929P, MIR4325, LOC105372705, YTHDF1, HELZ2, AL121845.4,
UCKL1-AS1, LINC00161, KRTAP20-4, AP000254.2, PAXBP1, EPCIP-AS1, OLIG1, ATP5PO, LINC01426, DOP1B, ENSG00000270652, ENSG00000289404, LOC105372802, ENSG00000235888, BRWD1, ENSG00000255568, SH3BGR, LINC00112, LINC00479, ZBTB21, SLC37A1, AP001505.1, S100B, PARP4P3, ENSG00000231004,
ENSG00000281548, ENSG00000225741, ENSG00000234928, CABIN1, SPECC1L, SPECC1L-ADORA2A, RPS3AP55, MIR3200, MORC2-AS1, BPIFC, RBFOX2, RAC2, LGALS1, MICALL1, JOSD1, AL021707.3, AL021707.5, APOBEC3H, SNU13, C22orf46P, PARVB, ENSG00000279642, NUP50, NUP50-DT, TBC1D22A,
TRCR1, KLHDC7B, ENSG00000275981, ARL8B, AC026202.1, AC022382.2, TADA3, ARPC4, ARPC4-TTLL3, EMC3, ENSG00000291224, BRK1, ATP2B2, AC018495.1, VGLL4, LINC00620, CAPN7, MIR563, ENSG00000228791, THRB, TOP2B, MIR4442, RNU1-96P, AC116035.1, DYNC1LI1
